ZNF112 (zinc finger protein 112)
Homo sapiens, ChEA3, GTEx co-expression library

Content: the 300 genes whose expression follows the factor's most closely across GTEx samples

Co-expressed genes (300):
ZFP37, ZNF354C, ZNF605, RPAP2, ZNF37A, ZNF566, SPIN3, BIVM, ZNF286B, RBFOX2, PGBD1, ZNF502, ZNF132, ZBTB41, ZNF510, ZNF283, ZNF285, ICE1, ZNF879, USP45, ZFP30, ZNF461, ZNF175, ZNF181, ZNF585B,
ZNF549, ZNF221, ZNF568, GNPDA2, TNRC6A, ZNF491, ZNF702P, ZNF547, ZNF420, YAE1, ZNF337, ZNF585A, ZNF302, ZNF527, HERC2, ZNF286A, RUNX1T1, ZNF197, VN1R1, ZNF470, ANKS6, ZNF30, SKIC3, ALS2, DROSHA,
ZNF528, NKAPD1, ZNF501, GDNF-AS1, POLR3F, ZNF454, ZNF614, LINC02693, MTCL2, ZIK1, MTCL1, ZNF260, DYNC1H1, GPATCH8, TAS2R4, HEATR6, ZNF382, ZNF790, ZNF542P, USP22, ZNF582, BAZ1B, CADPS2, PURB, SOCS5,
KIAA1614, GLCE, ZNF225, RBFADN, ZNF32-AS2, ZNF594, ADAM20P1, ZSCAN26, MSANTD4, PLCB4, ZBED8, ZNF781, PCDHGA6, PKD1, ERC1, ZFP82, ARMC8, LINC00304, TUBGCP4, MAB21L1, TRIM32, STARD4-AS1, ZNF253, ZNF347, VPS45,
NRXN3, ZNF521, GACAT2, GPALPP1, ZNF772, FAM133B, VAX2, SPOCK1, ZIC4, RPRD2, ZNF583, RHBDF2, ZFYVE9, ZNF418, ZFP2, ASH1L, MBTPS2, CNPY1, CHN2, C5orf24, ACVR2B, VSX1, PCDHGC4, CORO7, TSTD2,
EN2, DEF6, PAXIP1, NBEA, EFR3A, TAS2R14, NPIPA2, BCL9, ZNF248, UTP14C, ZIC3, GABRA6, CCDC175, NREP, ETV1, ZSCAN30, TSEN2, GOPC, CROCCP3, CDR2L, MAP4K3, C2CD5, PCDHGA7, EML5, FAN1,
MOSMO, ZNF785, NAE1, WSCD2, TMEM266, ZNF45, PPFIA4, FZD7, TMEM106B, BARHL2, AKAIN1, ZKSCAN8P1, ZSCAN23, KCNK9, NEUROD1, KCTD6, MAGI2-AS3, RBAK, ZIC2, HECTD4, RUFY2, GIN1, MICAL3, ZNF790-AS1, PCDHA7,
NCR3LG1, ZIC5, SLC35F4, REV1, ZNF835, TLE2, URGCP, ABLIM1, PRKD2, MICAL2, ANKRD13C, TIGD7, TMC2, XKR7, FKTN, LINC00667, OSTF1, ZNF519, MYT1, ZNF493, NPR2, UNCX, CCDC88C, TRIM3, CBLN1,
PDE6C, ZNF626, ZNF32-AS1, LUC7L3, ZNF629, CACNA1A, MTX3, PTCHD1, TRIM67, BBS7, SMARCAD1, CASP8AP2, FOXD4, MIR4458HG, NCAM1-AS1, SH3TC1, RGS17, ZNF304, PAX6, MIR124-1HG, TOGARAM1, NPTX1, ANK3, ZNF214, DAB2IP,
PHAX, MBD5, SHF, TBC1D22A, ZIC1, ARHGAP30, ZNF532, GRM4, PCDHA8, MAP3K12, PIK3R5, ZSCAN20, CXCL16, ANKRD52, ZNF235, FERRY3, HNRNPA1L2, CRTAM, TMEM145, KLHL3, ZNF696, STX11, ZNF843, KBTBD3, CBLN3,
ZNF320, ST8SIA4, LINC01772, SYT2, TMEM178A, RBFOX3, USP27X-DT, ZFPM2, PRR35, GATAD2A, LRRC74BNL, KCNC1, INPP5D, ARL14EP, MDGA1, FKBP14, SEMA4A, TIAM1, KRIT1, REV3L, RBM4B, MFNG, CLOCK, STXBP5L, UNC93B1,
BARHL1, PPIP5K1, IFNGR2, MMP24, THAP10, LINC01719, OTX2, ZNF425, VWC2, FSTL5, ZNF596, ADAM22, SLC35B4, ADAP2, CLK4, TLX3, LINC01797, ZNF157, SRRM3, ZNF551, DHX29, PRKCH, LCP2, THEMIS2, SKOR1
